Organism: Homo sapiens
Source: ChEA3 tissue library, other lower GI
Content: genes co-expressed with the factor in samples of this tissue

Co-expressed genes (300):
ZNF439, SENP7, ALG11, ZNF268, ZNF431, ZNF667, RBM39, TUBD1, ZNF432, ZNF790, ZNF793, ECT2L, ZNF555, SANBR, ZNF681, ARID4B, MAK, USP8, ZNF619, ZBTB25, ZNF546, ZNF529, ZNF234, KLLN, NEMF,
DENND2C, MPV17L, AKAP5, ZNF506, CRLF3, THAP6, SRSF12, BDP1, ZNF430, S100PBP, ZNF283, SEC22A, SMC5, CSPG4P12, RP11-307A17.2, HOOK3, CCDC122, ZNF630, HELB, GPALPP1, ESYT3, SCAI, ZNF682, ZNF302, SCAF11,
ICA1L, ZNF483, RFTN2, DNAL1, MYLK3, RP11-313J2.1, MTA3, MDM4, ZNF527, HNRNPA1P54, CEP83, PAPOLG, ODF2L, ZNF440, ZNF844, ZNF329, CRYZL1, EXPH5, TRIM13, ARID4A, MLANA, ATXN3, VASH2, ZNF791, RNPC3,
ZNF100, TMEM232, CA5B, ZBTB8A, LYRM7, PDCD6IPP2, GCFC2, ASB14, MIGA1, AK9, CEP57L1, IFT81, PRRG4, ZNF610, SLTM, CRPPA, SNRNP48, GPR137C, GPR155, ZNF121, ZFP30, ARSK, PPM1K, SCYL3, SHTN1,
ZNF814, KIF3A, CENPL, GPR83, COA7, YPEL1, GPLD1, ZNF426, CD200, LRRC34, FBXO22, HSPA4L, ZNF114, ZNF486, IRAK1BP1, CEP97, TMEM68, GABPB2, ZNF397, ZNF639, KCNJ14, PTCD2, PGBD4, ZNF836, TAF1B,
TMEM266, RNF115, MINDY2, ZNF429, SREK1, RP11-255H23.2, GOSR1, PCDHA10, PDE6A, DPPA4, ZNF70, RAB2B, CEP290, AFG2A, PAWR, FAM9B, MTBP, CFAP91, RP11-762H8.2, TLCD5, IFT56, ZNF675, GSTCD, EFCAB11, RPGRIP1L,
ANKRD49, WDR17, TSLIG2, U2SURP, ZFP42, NAPG, FBXL20, YIPF4, AGO3, ACVR2B, ZNF615, RBM43, FZD3, CLCC1, SEPTIN14, ZNF566, TAF1D, ZNF197, TSGA10, HTN3, MTRNR2L12, FRMD4B, CCDC66, ZNF626, CYP27C1,
POLK, CECR2, ZNF257, NEK1, RPP14, UTP15, ZNF418, IFT88, CEP70, DBR1, ZNF860, SPEF2, POLN, ZNF461, RP11-382A20.3, HFE, COX18, GTPBP10, ZFP14, KIAA1958, FRA10AC1, TMEM67, HYKK, ANGPT2, EFCAB6,
ZNF471, ZNF788P, RPS6KA5, NETO2, ZNF7, ATP6AP1L, SLFN12L, FCF1, ZSCAN16, ST8SIA1, DNAJC24, UNC13C, DHFR2, ZNF285, AC074141.3, LLPH, UGGT2, PHIP, STIL, PHOSPHO2, ANKRD12, C5orf24, KLC3, BCO2, NAA35,
LRRC57, DRC9, KIN, MTREX, LUZP2, WHAMM, FAM227A, YTHDC1, ZNF616, DBT, ZNF470, ZNF813, GVQW1, ZCCHC2, ZNHIT6, ETFBKMT, GCNA, KLF8, SKIDA1, TLR5, UACA, TTPAL, PURA, ZFP82, FAM221A,
RUFY3, GTF2IP7, NAA16, CTD-2521M24.4, ZNF570, ZNF493, SCLT1, AK7, B3GALNT2, ZNF677, THOC2, RBM20, ZNF605, NSD3, ATAD5, RP11-15J10.8, DUSP28, PDCD6IPP1, RGS22, IFT74, ZNF37BP, KIR3DX1, RSBN1, ZNF714, ARB2A,
NPHP3, CEP126, SPICE1, MTO1, RP11-366M4.11, AASDH, EIF4E, SRFBP1, MSS51, PTGR2, ZNF662, REST, NAA15, CEP43, LSM8, UTP18, ZNF99, RPGRIP1, KLHL7, LINC02210, MACO1, MEIOC, ZNF674, METTL14, POLB

Transcription factor: ZNF419 (zinc finger protein 419)
